Gene list: wnt
Organism: Homo sapiens
Source: Harmonizome dataset Phosphosite Textmining Biological Term Annotations
Set type: biological term
Association: protein-biological term associations by occurrence of biological term in abstracts of publications describing phosphosite on protein
Measurement: association by text-mining

Genes (61):
- CTNNB1 (catenin beta 1)
- CSNK1E (casein kinase 1 epsilon)
- NFKBIA (NFKB inhibitor alpha)
- CBY1 (chibby 1, beta catenin antagonist)
- MITF (melanocyte inducing transcription factor)
- MAPK14 (mitogen-activated protein kinase 14)
- CDC73 (cell division cycle 73)
- JUN (Jun proto-oncogene, AP-1 transcription factor subunit)
- CDH1 (cadherin 1)
- SETDB1 (SET domain bifurcated histone lysine methyltransferase 1)
- MARK2 (microtubule affinity regulating kinase 2)
- MACF1 (microtubule actin crosslinking factor 1)
- RELA (RELA proto-oncogene, NF-kB subunit)
- DPYSL2 (dihydropyrimidinase like 2)
- LEF1 (lymphoid enhancer binding factor 1)
- YAP1 (Yes1 associated transcriptional regulator)
- TSC1 (TSC complex subunit 1)
- KHSRP (KH-type splicing regulatory protein)
- ROR2 (ROR family WNT receptor 2)
- GSK3B (glycogen synthase kinase 3 beta)
- LEPR (leptin receptor)
- AKT1 (AKT serine/threonine kinase 1)
- FOXO1 (forkhead box O1)
- AXIN1 (axin 1)
- NFATC1 (nuclear factor of activated T cells 1)
- MAPRE2 (microtubule associated protein RP/EB family member 2)
- WWTR1 (WW domain containing transcription regulator 1)
- MAPK8 (mitogen-activated protein kinase 8)
- ANKRD6 (ankyrin repeat domain 6)
- LGR5 (leucine rich repeat containing G protein-coupled receptor 5)
- CTNND1 (catenin delta 1)
- LRP6 (LDL receptor related protein 6)
- TAB1 (TGF-beta activated kinase 1 (MAP3K7) binding protein 1)
- TCF7L2 (transcription factor 7 like 2)
- TNIK (TRAF2 and NCK interacting kinase)
- MAPK3 (mitogen-activated protein kinase 3)
- NFKB1 (nuclear factor kappa B subunit 1)
- TP53 (tumor protein p53)
- DISC1 (DISC1 scaffold protein)
- MARCKS (myristoylated alanine rich protein kinase C substrate)
- WBP2 (WW domain binding protein 2)
- RPS6KB1 (ribosomal protein S6 kinase B1)
- DVL1 (dishevelled segment polarity protein 1)
- TSC2 (TSC complex subunit 2)
- GSK3A (glycogen synthase kinase 3 alpha)
- CTNNA1 (catenin alpha 1)
- ZBED3 (zinc finger BED-type containing 3)
- SNAI1 (snail family transcriptional repressor 1)
- CSNK2A1 (casein kinase 2 alpha 1)
- BMP15 (bone morphogenetic protein 15)
- CREB1 (cAMP responsive element binding protein 1)
- RRM2 (ribonucleotide reductase regulatory subunit M2)
- VANGL2 (VANGL planar cell polarity protein 2)
- MECOM (MDS1 and EVI1 complex locus)
- MAPK1 (mitogen-activated protein kinase 1)
- DACT1 (dishevelled binding antagonist of beta catenin 1)
- MAPT (microtubule associated protein tau)
- APC (APC regulator of Wnt signaling pathway)
- PRKAA2 (protein kinase AMP-activated catalytic subunit alpha 2)
- DVL2 (dishevelled segment polarity protein 2)
- RORA (RAR related orphan receptor A)
